mitotic spindle assembly (GO:0090307)
Danio rerio, FishEnrichr library GO Biological Process GeneRIF Predicted zscore

Set type: genes predicted for the term from their co-expression with genes already linked to it

Genes (103):
- ssrp1a (structure specific recognition protein 1a)
- casp2 (caspase 2, apoptosis-related cysteine peptidase)
- aldh1a2 (aldehyde dehydrogenase 1 family, member A2)
- nusap1 (nucleolar and spindle associated protein 1)
- cfap53 (cilia and flagella associated protein 53)
- gsdf (gonadal somatic cell derived factor)
- cnot8 (CCR4-NOT transcription complex, subunit 8)
- smad5 (SMAD family member 5)
- prmt6 (protein arginine methyltransferase 6)
- dmrt1 (doublesex and mab-3 related transcription factor 1)
- ezh2 (enhancer of zeste 2 polycomb repressive complex 2 subunit)
- mylipa (myosin regulatory light chain interacting protein a)
- uhrf1 (ubiquitin-like with PHD and ring finger domains 1)
- ncaph (non-SMC condensin I complex, subunit H)
- tmem67 (transmembrane protein 67)
- hcfc1a (host cell factor C1a)
- ccnb1 (cyclin B1)
- cdt1 (chromatin licensing and DNA replication factor 1)
- ror2 (receptor tyrosine kinase-like orphan receptor 2)
- kif11 (kinesin family member 11)
- ahctf1 (AT-hook containing transcription factor 1)
- cdh1 (cadherin 1, type 1, E-cadherin (epithelial))
- llgl1 (LLGL scribble cell polarity complex component 1)
- cyp11a1.1 (cytochrome P450 family 11 subfamily A member 1, tandem duplicate 1)
- foxj1a (forkhead box J1a)
- ttk (ttk protein kinase)
- daw1 (dynein assembly factor with WD repeats 1)
- buc (bucky ball)
- top2a (DNA topoisomerase II alpha)
- cdkl1 (cyclin dependent kinase like 1 (CDC2 related kinase))
- ddx39ab (DExD-box helicase 39Ab)
- racgap1 (Rac GTPase activating protein 1)
- cnpy1 (canopy FGF signaling regulator 1)
- dzip1l (DAZ interacting zinc finger protein 1 like)
- brca2 (BRCA2 DNA repair associated)
- snu13b (SNU13 homolog, small nuclear ribonucleoprotein b (U4/U6.U5))
- avd (avidin)
- jmjd6 (jumonji domain containing 6, arginine demethylase and lysine hydroxylase)
- ruvbl1 (RuvB-like AAA ATPase 1)
- cdk1 (cyclin dependent kinase 1)
- ctsba (cathepsin Ba)
- gdf3 (growth differentiation factor 3)
- epcam (epithelial cell adhesion molecule)
- ncapd2 (non-SMC condensin I complex, subunit D2)
- tnpo2a (transportin 2a)
- aurkb (aurora kinase B)
- dnaaf4 (dynein axonemal assembly factor 4)
- stk36 (serine/threonine kinase 36 (fused homolog, Drosophila))
- mid1ip1l (MID1 interacting protein 1, like)
- anln (anillin, actin binding protein)
- micall2b (mical-like 2b)
- tor1 (torsin family 1)
- dnmt1 (DNA methyltransferase 1)
- ofd1 (OFD1 centriole and centriolar satellite protein)
- slc2a10 (solute carrier family 2 member 10)
- cfap298 (cilia and flagella associated protein 298)
- hells (helicase, lymphoid specific)
- hmmr (hyaluronan mediated motility receptor)
- elavl2 (ELAV like RNA binding protein 2)
- wee1 (WEE1 G2 checkpoint kinase)
- lmo7b (LIM domain 7b)
- ccnb2 (cyclin B2)
- kif17 (kinesin family member 17)
- cdk2 (cyclin dependent kinase 2)
- cetn4 (centrin 4)
- esco2 (establishment of sister chromatid cohesion N-acetyltransferase 2)
- ehd1b (EH domain containing 1b)
- piwil2 (piwi-like RNA-mediated gene silencing 2)
- ahi1 (Abelson helper integration site 1)
- cenpw (centromere protein W)
- gdf9 (growth differentiation factor 9)
- drc4 (dynein regulatory complex subunit 4)
- irag2 (inositol 1,4,5-triphosphate receptor associated 2)
- aurka (aurora kinase A)
- lnx2b (ligand of numb-protein X 2b)
- rac1a (Rac family small GTPase 1a)
- gtpbp3 (GTP binding protein 3, mitochondrial)
- plk1 (polo-like kinase 1 (Drosophila))
- odad3 (outer dynein arm docking complex subunit 3)
- cdc25b (cell division cycle 25B)
- dvl2 (dishevelled segment polarity protein 2)
- asz1 (ankyrin repeat, SAM and basic leucine zipper domain containing 1)
- caprin2 (caprin family member 2)
- bmp15 (bone morphogenetic protein 15)
- micall2a (mical-like 2a)
- unga (uracil DNA glycosylase a)
- ddx4 (DEAD-box helicase 4)
- mkks (MKKS centrosomal shuttling protein)
- dtl (denticleless E3 ubiquitin protein ligase adapter)
- ninl (ninein-like)
- ttll3 (tubulin tyrosine ligase-like family, member 3)
- ccne1 (cyclin E1)
- aspm (assembly factor for spindle microtubules)
- ruvbl2 (RuvB-like AAA ATPase 2)
- sass6 (SAS-6 centriolar assembly protein)
- ift54 (intraflagellar transport 54)
- ncln (nicalin)
- ctnna1 (catenin alpha 1)
- rarab (retinoic acid receptor, alpha b)
- sycp1 (synaptonemal complex protein 1)
- cep72 (centrosomal protein 72)
- ift56 (intraflagellar transport 56)
- pak4 (p21 protein (Cdc42/Rac)-activated kinase 4)
